# C9orf78

Organism: Homo sapiens
Source: miEAA, NPInter mature

microRNAs (78):
- hsa-miR-302d-3p
- hsa-miR-129-2-3p
- hsa-miR-520b-3p
- hsa-miR-32-3p
- hsa-miR-520c-3p
- hsa-miR-3162-5p
- hsa-miR-21-3p
- hsa-miR-101-3p
- hsa-miR-636
- hsa-miR-302b-3p
- hsa-miR-23b-3p
- hsa-miR-659-3p
- hsa-miR-1248
- hsa-miR-16-2-3p
- hsa-miR-374b-3p
- hsa-miR-520e-3p
- hsa-miR-599
- hsa-miR-548t-5p
- hsa-miR-592
- hsa-miR-3163
- hsa-miR-513b-5p
- hsa-miR-135a-3p
- hsa-miR-130a-3p
- hsa-miR-615-3p
- hsa-miR-1305
- hsa-miR-1290
- hsa-miR-372-3p
- hsa-miR-302c-3p
- hsa-miR-4256
- hsa-miR-4284
- hsa-miR-155-3p
- hsa-miR-338-3p
- hsa-miR-641
- hsa-miR-4313
- hsa-miR-1912-3p
- hsa-miR-520d-3p
- hsa-miR-298
- hsa-miR-126-3p
- hsa-miR-4311
- hsa-miR-23a-3p
- hsa-miR-466
- hsa-miR-520f-3p
- hsa-miR-374a-3p
- hsa-miR-607
- hsa-miR-3125
- hsa-miR-18b-3p
- hsa-miR-125b-2-3p
- hsa-miR-616-3p
- hsa-miR-302e
- hsa-miR-335-3p
- hsa-miR-495-3p
- hsa-miR-340-3p
- hsa-miR-520a-3p
- hsa-miR-548u
- hsa-miR-1283
- hsa-miR-373-3p
- hsa-miR-302a-3p
- hsa-miR-218-1-3p
- hsa-miR-323a-3p
- hsa-miR-149-3p
- hsa-miR-3148
- hsa-miR-548n
- hsa-miR-195-3p
- hsa-miR-18a-3p
- hsa-miR-1324
- hsa-miR-3145-3p
- hsa-miR-539-5p
- hsa-miR-1178-3p
- hsa-miR-671-3p
- hsa-miR-512-3p
- hsa-miR-29b-2-5p
- hsa-miR-2052
- hsa-miR-1207-3p
- hsa-miR-4329
- hsa-miR-524-3p
- hsa-miR-30b-3p
- hsa-miR-1237-3p
- hsa-miR-1322
